Abortion, Tubal
Homo sapiens, DisGeNET, curated associations

UMLS: C0000822
Class: Pathologic Function

Associated genes (109):
- AGTR1 (angiotensin II receptor type 1): score 0.30; CTD; 1 papers
- AHR (aryl hydrocarbon receptor): score 0.30; CTD; 1 papers
- ALPG (alkaline phosphatase, germ cell): score 0.30; CTD; 1 papers
- APOE (apolipoprotein E): score 0.30; CTD; 1 papers
- ARNT (aryl hydrocarbon receptor nuclear translocator): score 0.30; CTD; 1 papers
- CEACAM1 (CEA cell adhesion molecule 1): score 0.30; CTD; 1 papers
- CD7 (CD7 molecule): score 0.30; CTD; 1 papers
- CD8A (CD8 subunit alpha): score 0.30; CTD; 1 papers
- CD68 (CD68 molecule): score 0.30; CTD; 1 papers
- CD69 (CD69 molecule): score 0.30; CTD; 1 papers
- CEACAM5 (CEA cell adhesion molecule 5): score 0.30; CTD; 1 papers
- COL1A1 (collagen type I alpha 1 chain): score 0.30; CTD; 1 papers
- COL1A2 (collagen type I alpha 2 chain): score 0.30; CTD; 1 papers
- COL4A6 (collagen type IV alpha 6 chain): score 0.30; CTD; 1 papers
- COL5A1 (collagen type V alpha 1 chain): score 0.30; CTD; 1 papers
- COL5A2 (collagen type V alpha 2 chain): score 0.30; CTD; 1 papers
- COL6A1 (collagen type VI alpha 1 chain): score 0.30; CTD; 1 papers
- COL6A3 (collagen type VI alpha 3 chain): score 0.30; CTD; 1 papers
- COL9A2 (collagen type IX alpha 2 chain): score 0.30; CTD; 1 papers
- COL13A1 (collagen type XIII alpha 1 chain): score 0.30; CTD; 1 papers
- CSF3 (colony stimulating factor 3): score 0.30; CTD; 1 papers
- CYP1A1 (cytochrome P450 family 1 subfamily A member 1): score 0.30; CTD; 2 papers
- CYP24A1 (cytochrome P450 family 24 subfamily A member 1): score 0.30; CTD; 1 papers
- DHFR (dihydrofolate reductase): score 0.30; CTD; 1 papers
- ECM2 (extracellular matrix protein 2): score 0.30; CTD; 1 papers
- ECM1 (extracellular matrix protein 1): score 0.30; CTD; 1 papers
- EMP1 (epithelial membrane protein 1): score 0.30; CTD; 1 papers
- FGF7 (fibroblast growth factor 7): score 0.30; CTD; 1 papers
- FN1 (fibronectin 1): score 0.30; CTD; 1 papers
- IFI6 (interferon alpha inducible protein 6): score 0.30; CTD; 1 papers
- GLS (glutaminase): score 0.30; CTD; 1 papers
- HABP2 (hyaluronan binding protein 2): score 0.30; CTD; 1 papers
- HSD17B1 (hydroxysteroid 17-beta dehydrogenase 1): score 0.30; CTD; 1 papers
- IFI35 (interferon induced protein 35): score 0.30; CTD; 1 papers
- IFNA10 (interferon alpha 10): score 0.30; CTD; 1 papers
- IGF1 (insulin like growth factor 1): score 0.30; CTD; 1 papers
- IGF2 (insulin like growth factor 2): score 0.30; CTD; 1 papers
- IGFBP1 (insulin like growth factor binding protein 1): score 0.30; CTD; 1 papers
- IGFBP3 (insulin like growth factor binding protein 3): score 0.30; CTD; 1 papers
- IGFBP6 (insulin like growth factor binding protein 6): score 0.30; CTD; 1 papers
- IL1B (interleukin 1 beta): score 0.30; CTD; 1 papers
- IL5RA (interleukin 5 receptor subunit alpha): score 0.30; CTD; 1 papers
- IL6 (interleukin 6): score 0.30; CTD; 1 papers
- IL9 (interleukin 9): score 0.30; CTD; 1 papers
- IL11 (interleukin 11): score 0.30; CTD; 1 papers
- IL12B (interleukin 12B): score 0.30; CTD; 1 papers
- IL16 (interleukin 16): score 0.30; CTD; 1 papers
- INHA (inhibin subunit alpha): score 0.30; CTD; 1 papers
- CXCL10 (C-X-C motif chemokine ligand 10): score 0.30; CTD; 1 papers
- ITGB4 (integrin subunit beta 4): score 0.30; CTD; 1 papers
- ITGB6 (integrin subunit beta 6): score 0.30; CTD; 1 papers
- JAK2 (Janus kinase 2): score 0.30; CTD; 1 papers
- CD82 (CD82 molecule): score 0.30; CTD; 1 papers
- LAMA4 (laminin subunit alpha 4): score 0.30; CTD; 1 papers
- LGALS3 (galectin 3): score 0.30; CTD; 1 papers
- LIF (LIF interleukin 6 family cytokine): score 0.30; CTD; 1 papers
- MAP2 (microtubule associated protein 2): score 0.30; CTD; 1 papers
- MGAT2 (alpha-1,6-mannosyl-glycoprotein 2-beta-N-acetylglucosaminyltransferase): score 0.30; CTD; 1 papers
- MGP (matrix Gla protein): score 0.30; CTD; 1 papers
- MMP7 (matrix metallopeptidase 7): score 0.30; CTD; 1 papers
- MMP11 (matrix metallopeptidase 11): score 0.30; CTD; 1 papers
- MMP12 (matrix metallopeptidase 12): score 0.30; CTD; 1 papers
- MMP15 (matrix metallopeptidase 15): score 0.30; CTD; 1 papers
- MMP19 (matrix metallopeptidase 19): score 0.30; CTD; 1 papers
- MUC4 (mucin 4, cell surface associated): score 0.30; CTD; 1 papers
- CEACAM6 (CEA cell adhesion molecule 6): score 0.30; CTD; 1 papers
- NCAM1 (neural cell adhesion molecule 1): score 0.30; CTD; 1 papers
- PAEP (progestagen associated endometrial protein): score 0.30; CTD; 1 papers
- PGF (placental growth factor): score 0.30; CTD; 1 papers
- PRLR (prolactin receptor): score 0.30; CTD; 1 papers
- KLK10 (kallikrein related peptidase 10): score 0.30; CTD; 1 papers
- PTGIS (prostaglandin I2 synthase): score 0.30; CTD; 1 papers
- PTHLH (parathyroid hormone like hormone): score 0.30; CTD; 1 papers
- RBP4 (retinol binding protein 4): score 0.30; CTD; 1 papers
- SERPINB3 (serpin family B member 3): score 0.30; CTD; 1 papers
- SERPINB4 (serpin family B member 4): score 0.30; CTD; 1 papers
- SST (somatostatin): score 0.30; CTD; 1 papers
- TFRC (transferrin receptor): score 0.30; CTD; 1 papers
- TGFB1 (transforming growth factor beta 1): score 0.30; CTD; 1 papers
- TGFBI (transforming growth factor beta induced): score 0.30; CTD; 1 papers
- TGFBR1 (transforming growth factor beta receptor 1): score 0.30; CTD; 1 papers
- TIMP2 (TIMP metallopeptidase inhibitor 2): score 0.30; CTD; 1 papers
- TIMP3 (TIMP metallopeptidase inhibitor 3): score 0.30; CTD; 1 papers
- TNR (tenascin R): score 0.30; CTD; 1 papers
- TRAF1 (TNF receptor associated factor 1): score 0.30; CTD; 1 papers
- TNFSF13 (TNF superfamily member 13): score 0.30; CTD; 1 papers
- TNFSF10 (TNF superfamily member 10): score 0.30; CTD; 1 papers
- CD164 (CD164 molecule): score 0.30; CTD; 1 papers
- CD84 (CD84 molecule): score 0.30; CTD; 1 papers
- CD163 (CD163 molecule): score 0.30; CTD; 1 papers
- CRISP3 (cysteine rich secretory protein 3): score 0.30; CTD; 1 papers
- FST (follistatin): score 0.30; CTD; 1 papers
- IFI44 (interferon induced protein 44): score 0.30; CTD; 1 papers
- SPAG5 (sperm associated antigen 5): score 0.30; CTD; 1 papers
- CD226 (CD226 molecule): score 0.30; CTD; 1 papers
- DIAPH2-AS1 (DIAPH2 antisense RNA 1): score 0.30; CTD; 1 papers
- IL24 (interleukin 24): score 0.30; CTD; 1 papers
- MAPRE3 (microtubule associated protein RP/EB family member 3): score 0.30; CTD; 1 papers
- SDF2L1 (stromal cell derived factor 2 like 1): score 0.30; CTD; 1 papers
- FLRT3 (fibronectin leucine rich transmembrane protein 3): score 0.30; CTD; 1 papers
- FETUB (fetuin B): score 0.30; CTD; 1 papers
- CHIA (chitinase acidic): score 0.30; CTD; 1 papers
- ACKR4 (atypical chemokine receptor 4): score 0.30; CTD; 1 papers
- IL20RA (interleukin 20 receptor subunit alpha): score 0.30; CTD; 1 papers
- PCDHA3 (protocadherin alpha 3): score 0.30; CTD; 1 papers
- MMP26 (matrix metallopeptidase 26): score 0.30; CTD; 1 papers
- LGALS14 (galectin 14): score 0.30; CTD; 1 papers
- ACE2 (angiotensin converting enzyme 2): score 0.30; CTD; 1 papers
- CSRNP3 (cysteine and serine rich nuclear protein 3): score 0.30; CTD; 1 papers
